Postaxial Polydactyly, Type A9
Homo sapiens, Rat Genome Database disease ontology annotations

A disease characterized by one or more posterior or postaxial digits. (OMIM)

Identifier: DOID:9002200
Synonyms: PAPA9
Parent terms: is a Postaxial Polydactyly
Evidence codes: IAGP association of genotype and phenotype

Genes annotated directly (1):
- CIBAR1 (CBY1 interacting BAR domain containing 1): IAGP from OMIM; IAGP from ClinVar PMID:25741868
